Organism: Homo sapiens
Source: Harmonizome dataset GeneRIF Biological Term Annotations
Set type: biological term
Association: gene-biological term associations from literature-supported statements describing functions of genes
Measurement: association by literature curation

Genes (7):
CSF1R FLT3LG CSF2 TNFRSF1B CSF1 IL15 HLA-B

Gene list: macrophagecolony
